Organism: Canis lupus familiaris
Source: Gene Ontology annotations
Aspect: molecular function
Evidence codes: IBA biological aspect of ancestor; IEA electronic annotation

Genes annotated directly (1):
- GART (phosphoribosylglycinamide formyltransferase, phosphoribosylglycinamide synthetase, phosphoribosylaminoimidazole synthetase): enables, IEA; IBA

GO term: phosphoribosylformylglycinamidine cyclo-ligase activity
Catalysis of the reaction: 2-(formamido)-N(1)-(5-phospho-D-ribosyl)acetamidine + ATP = 5-amino-1-(5-phospho-D-ribosyl)imidazole + ADP + 2 H+ + phosphate.
Identifier: GO:0004641
Parent terms: is a cyclo-ligase activity
